Organism: Mus musculus
Source: Gene Ontology annotations
Aspect: biological process
Evidence codes: IMP mutant phenotype

Genes annotated directly (1):
- Pcdh17 (protocadherin 17): acts upstream of or within, IMP PMID:23684785

Further genes annotated to more specific terms (9):
Nlgn3, Pten, Nlgn1, Bcl2l1, Nlgn2, Picalm, Cdh2, Magi2, Snap91

GO term: regulation of synaptic vesicle clustering
Any process that modulates the frequency, rate or extent of synaptic vesicle clustering.
Identifier: GO:2000807
Parent terms: is a regulation of localization
Regulates: regulates synaptic vesicle clustering
Child terms with annotated genes: negative regulation of synaptic vesicle clustering (1); positive regulation of synaptic vesicle clustering (8)
